mitochondrial tRNA modification
Homo sapiens, Gene Ontology annotations

The covalent alteration of one or more nucleotides within a mitochondrial tRNA molecule to produce a mitochondrial tRNA molecule with a sequence that differs from that coded genetically.

Identifier: GO:0070900
Parent terms: is a tRNA modification; is a mitochondrial tRNA processing; is a mitochondrial RNA modification
Child terms with annotated genes: mitochondrial tRNA wobble uridine modification (3); mitochondrial tRNA methylation (3); mitochondrial tRNA pseudouridine synthesis (3); mitochondrial tRNA thio-modification (1)
Aspect: biological process
Evidence codes: IBA biological aspect of ancestor; IDA direct assay; IEA electronic annotation; TAS traceable author statement

Genes annotated directly (6):
- TRIT1 (tRNA isopentenyltransferase 1): involved in, IDA PMID:24901367; IDA PMID:34774131; TAS
- YRDC (yrdC N6-threonylcarbamoyltransferase domain containing): involved in, TAS
- CDK5RAP1 (CDK5RAP1 mitochondrial tRNA methylthiotransferase): involved in, IBA
- OSGEPL1 (O-sialoglycoprotein endopeptidase like 1): involved in, TAS
- METTL8 (methyltransferase 8, tRNA N3-cytidine): involved in, IDA PMID:34774131
- GTPBP3 (GTP binding protein 3, mitochondrial): involved in, IEA

Further genes annotated to more specific terms (8):
PUS1 HSD17B10 TRMT10C MTO1 TRUB2 TRMT5 TRMU RPUSD4
